negative regulation of DNA endoreduplication
Gallus gallus, Gene Ontology annotations

Any process that stops, prevents, or reduces the frequency, rate or extent of DNA endoreduplication.

Identifier: GO:0032876
Synonyms: down regulation of DNA endoreduplication; down-regulation of DNA endoreduplication; downregulation of DNA endoreduplication; negative regulation of DNA endoreplication; negative regulation of DNA re-duplication
Parent terms: is a negative regulation of cell cycle process; is a regulation of DNA endoreduplication; is a negative regulation of DNA-templated DNA replication
Regulates: negatively regulates DNA endoreduplication
Aspect: biological process
Evidence codes: IEA electronic annotation; IMP mutant phenotype

Genes annotated directly (2):
- MSH6 (mutS homolog 6): involved in, IMP PMID:23314153
- FBXO5 (F-box protein 5): involved in, IEA
